Endothelin-converting enzyme 1 (ECE1)
Therapeutic Target Database, literature-reported target

Gene: ECE1
Synonyms: ECE-1
Class: Peptidase
EC number: EC 3.4.24.71
Function: Converts big endothelin-1 to endothelin-1.

Drugs by highest clinical status
Terminated: SCH-54470 (inhibitor)
Investigative: PO3 2-Nle-Trp-O-3K (inhibitor); PMID19899765C22 (inhibitor); PO3 2-Leu-Trp-O-3K (inhibitor); 5-(2-hydroxyethyl)nonane-1,9-diol (inhibitor); PO3 2-Ile-Trp-O-3K (inhibitor); PD159790 (inhibitor); PO3 2-Leu-Nal-O-3K (inhibitor); CGS 35066 (inhibitor); LY-292223 (inhibitor)
